Organism: Homo sapiens
Source: Harmonizome dataset Pathway Commons Protein-Protein Interactions
Set type: interacting protein
Association: protein-protein associations from low-throughput or high-throughput protein-protein interaction data
Measurement: association by data aggregation

Genes (4):
- POT1 (protection of telomeres 1)
- NEDD1 (NEDD1 gamma-tubulin ring complex targeting factor)
- AIRE (autoimmune regulator)
- VCP (valosin containing protein)

Set: TMPRSS13
transmembrane protease, serine 13. This gene encodes a member of the type II transmembrane serine protease family. Transmembrane serine proteases are regulated by protease inhibitors and known to function in development, homeostasis, infection, and tumorigenesis. Multiple transcript variants encoding different isoforms have been found for this gene. [provided by RefSeq, Oct 2011] (NCBI Entrez Gene Database, 84000)
Link: http://www.ncbi.nlm.nih.gov/gene/84000
